Organism: Escherichia coli K-12
Source: Gene Ontology annotations
Aspect: biological process
Evidence codes: IDA direct assay; IEA electronic annotation; IMP mutant phenotype

Genes annotated directly (1):
- csrA (carbon storage regulator): acts upstream of or within, IDA PMID:32934077; IMP PMID:32934077 | involved in, IEA

GO term: positive regulation of translational initiation
Any process that activates or increases the frequency, rate or extent of translational initiation.
Identifier: GO:0045948
Synonyms: up regulation of translational initiation; up-regulation of translational initiation; upregulation of translational initiation
Parent terms: is a regulation of translational initiation; is a positive regulation of translation
Regulates: positively regulates translational initiation
